# CD79 molecule family (CD79)

Organism: Homo sapiens
Source: HGNC gene groups

CD79A and CD79B are paralogs that encode proteins sharing 25% identity. Together these proteins form a disulfide-linked heterodimer that acts as the signaling subunit of the B cell receptor (BCR) transmembrane immunoglobulin complex. Each subunit of the heterodimer contains a cytoplasmic immunoreceptor tyrosine-based activation motif (ITAM), characterized by two conserved tyrosine residues within a consensus sequence, which serves as a docking site for SH2 domain-containing effector proteins. These subunits are essential for BCR assembly, stabilization, and the transport of IgM to the cell surface. References: PMID:40861439, PMID:38203179.

Members (2):
- CD79A (CD79a molecule)
- CD79B (CD79b molecule)

Identifier: HGNC group 3726
